GO term: regulation of hemostasis
Species: Gallus gallus
Database: Gene Ontology annotations
Description: Any process that modulates the frequency, rate or extent of hemostasis.
Identifier: GO:1900046
Parent terms: is a regulation of biological process; is a regulation of body fluid levels
Regulates: regulates hemostasis
Child terms with annotated genes: regulation of blood coagulation (28); negative regulation of hemostasis (14); positive regulation of hemostasis (11)
Aspect: biological process
Evidence codes: IEA electronic annotation; ISS sequence or structural similarity

Genes annotated directly (1):
- TPH1 (tryptophan hydroxylase 1): involved in, IEA; ISS

Further genes annotated to more specific terms (28):
HRG, LOC428593, SERPINF2, EPHB2, C1QTNF1, FGG, SH2B3, EMILIN2, SERPINE2, ST3GAL4, HPSE, KLKB1, FOXA2, FGL1B, ANO6, NFE2L2, THBS1, CAV1, CD9, KNG1, CD36, CPB2, F3, TFPI, F2,
FGB, FGA, PLG
